Organism: Homo sapiens
Source: Enrichr library Reactome 2022
Set type: genes taking part in a curated pathway
Resource: https://reactome.org/download-data

Genes (90):
RPL26L1 RPS19 RPL19 RPS27L RPL38 RPL14 RPL26 RPS8 RPS28 RPL23A RPL7A RPL39 RPS16 RPL36 RPLP2 RPL29 RPS4Y2 EEF1A2 RPL30 RPL41 RPL4 RPS15A RPL8 RPS17 MRPL13
RPS12 RPL32 RPS20 RPS5 RPS15 EEF2 RPL39L RPS14 RPL36AL RPS13 RPL27A EEF1A1 RPS25 EEF1G RPL15 RPL11 RPL7 RPL5 EEF1D RPL3 RPL10L RPL37A RSL24D1 RPS29 RPLP1
RPL13A RPS10 RPL36A RPL10A RPL28 RPS27 RPL37 RPL3L UBA52 RPL35 RPS7 RPL31 RPL23 RPS4X FAU RPL35A RPS3A RPS6 RPL18A RPS27A RPL6 RPL9 RPL12 EEF1B2 RPS4Y1
RPS11 RPL18 RPS9 RPS21 RPL21 RPSA RPL27 RPLP0 RPS2 RPS24 RPS3 RPL34 RPL22L1 RPL22 RPS23

Gene list: Eukaryotic Translation Elongation R-HSA-156842
